Organism: Homo sapiens
Source: KEA3, HIPPIE library
Content: binding partners from HIPPIE

Interacting proteins (8):
- CFL1 (cofilin 1)
- GRB2 (growth factor receptor bound protein 2)
- H1-1 (H1.1 linker histone, cluster member)
- LIMK1 (LIM domain kinase 1)
- LNX1 (ligand of numb-protein X 1)
- PPP2CA (protein phosphatase 2 catalytic subunit alpha)
- PPP2R1A (protein phosphatase 2 scaffold subunit Aalpha)
- RABEP1 (rabaptin, RAB GTPase binding effector protein 1)

Kinase: HUNK (hormonally up-regulated Neu-associated kinase)
